# developmental and epileptic encephalopathy 54

Organism: Xenopus tropicalis
Source: Alliance of Genome Resources disease annotations
Evidence codes: IEA electronic annotation

A developmental and epileptic encephalopathy characterized by delayed psychomotor development, early-onset refractory seizures, and severe intellectual disability that has material basis in heterozygous mutation in the HNRNPU gene on chromosome 1q44.

Associated genes (1):
- hnrnpu (heterogeneous nuclear ribonucleoprotein U (scaffold attachment factor A)): implicated via orthology, IEA based on HNRNPU (Hsa), Hnrnpu (Mmu)

Identifier: DOID:0080418
Synonyms: DEE54; early infantile epileptic encephalopathy 54; EIEE54
Parent terms: is a early infantile epileptic encephalopathy; is a autosomal dominant disease; is a developmental and epileptic encephalopathy
